Organism: Homo sapiens
Source: Enrichr library DisGeNET
Set type: genes associated with a disease
Resource: https://www.disgenet.org

Genes (17):
- CD9 (CD9 molecule)
- CHP1 (calcineurin like EF-hand protein 1)
- FAS (Fas cell surface death receptor)
- FCGR1A (Fc gamma receptor Ia)
- FCGR3A (Fc gamma receptor IIIa)
- GZMA (granzyme A)
- HLA-B (major histocompatibility complex, class I, B)
- IFNA1 (interferon alpha 1)
- IFNA13 (interferon alpha 13)
- LSAMP (limbic system associated membrane protein)
- NFKB1 (nuclear factor kappa B subunit 1)
- NRSN1 (neurensin 1)
- PRF1 (perforin 1)
- SRY (sex determining region Y)
- TLR8 (toll like receptor 8)
- TMED2 (transmembrane p24 trafficking protein 2)
- TPPP (tubulin polymerization promoting protein)

Set: Acute HIV infection
